phosphoenolpyruvate carboxylase activity
Escherichia coli K-12, Gene Ontology annotations

Catalysis of the reaction: phosphate + oxaloacetate = phosphoenolpyruvate + HCO3-.

Identifier: GO:0008964
Parent terms: is a phosphoenolpyruvate carboxykinase activity
Aspect: molecular function
Evidence codes: IBA biological aspect of ancestor; IDA direct assay; IEA electronic annotation

Genes annotated directly (1):
- ppc (phosphoenolpyruvate carboxylase): enables, IDA PMID:1765093; IDA PMID:7040354; IEA; IBA
